Gene set: learning
Species: Homo sapiens
Database: Harmonizome dataset GO Biological Process Annotations 2015
Description: Any process in an organism in which a relatively long-lasting adaptive behavioral change occurs as the result of experience. (Gene Ontology, GO_0007612)
Link: http://amigo.geneontology.org/amigo/term/GO:0007612
Set type: biological process

Genes (117):
- AAAS (aladin WD repeat nucleoporin)
- ABL2 (ABL proto-oncogene 2, non-receptor tyrosine kinase)
- ADAM2 (ADAM metallopeptidase domain 2)
- ADRA1B (adrenoceptor alpha 1B)
- AMPH (amphiphysin)
- APBB1 (amyloid beta precursor protein binding family B member 1)
- APP (amyloid beta precursor protein)
- ARC (activity regulated cytoskeleton associated protein)
- ATAD1 (ATPase family AAA domain containing 1)
- ATP1A2 (ATPase Na+/K+ transporting subunit alpha 2)
- ATP1A3 (ATPase Na+/K+ transporting subunit alpha 3)
- ATP8A1 (ATPase phospholipid transporting 8A1)
- ATXN1 (ataxin 1)
- BCHE (butyrylcholinesterase)
- BDNF (brain derived neurotrophic factor)
- BRAF (B-Raf proto-oncogene, serine/threonine kinase)
- BTG2 (BTG anti-proliferation factor 2)
- CACNA1C (calcium voltage-gated channel subunit alpha1 C)
- CDK5 (cyclin dependent kinase 5)
- CHRNB2 (cholinergic receptor nicotinic beta 2 subunit)
- CHST10 (carbohydrate sulfotransferase 10)
- CLN3 (CLN3 lysosomal/endosomal transmembrane protein, battenin)
- CLN8 (CLN8 transmembrane ER and ERGIC protein)
- CNTN2 (contactin 2)
- CNTNAP2 (contactin associated protein 2)
- COMT (catechol-O-methyltransferase)
- CRH (corticotropin releasing hormone)
- CRHR1 (corticotropin releasing hormone receptor 1)
- CTNND2 (catenin delta 2)
- CTNS (cystinosin, lysosomal cystine transporter)
- DBH (dopamine beta-hydroxylase)
- DCDC2 (doublecortin domain containing 2)
- DEAF1 (DEAF1 transcription factor)
- DLG4 (discs large MAGUK scaffold protein 4)
- DRD1 (dopamine receptor D1)
- DRD2 (dopamine receptor D2)
- DRD3 (dopamine receptor D3)
- DRD4 (dopamine receptor D4)
- DRD5 (dopamine receptor D5)
- EPHB2 (EPH receptor B2)
- FGF13 (fibroblast growth factor 13)
- FOS (Fos proto-oncogene, AP-1 transcription factor subunit)
- FOSL1 (FOS like 1, AP-1 transcription factor subunit)
- FOXB1 (forkhead box B1)
- FOXP2 (forkhead box P2)
- FYN (FYN proto-oncogene, Src family tyrosine kinase)
- GABRA5 (gamma-aminobutyric acid type A receptor subunit alpha5)
- GMFB (glia maturation factor beta)
- GRIN1 (glutamate ionotropic receptor NMDA type subunit 1)
- GRIN2A (glutamate ionotropic receptor NMDA type subunit 2A)
- GRIN2B (glutamate ionotropic receptor NMDA type subunit 2B)
- GRM4 (glutamate metabotropic receptor 4)
- GRM5 (glutamate metabotropic receptor 5)
- GRM7 (glutamate metabotropic receptor 7)
- HIF1A (hypoxia inducible factor 1 subunit alpha)
- HMGCR (3-hydroxy-3-methylglutaryl-CoA reductase)
- HRAS (HRas proto-oncogene, GTPase)
- HRH1 (histamine receptor H1)
- HRH2 (histamine receptor H2)
- HRH3 (histamine receptor H3)
- HTR6 (5-hydroxytryptamine receptor 6)
- HTT (huntingtin)
- IFT20 (intraflagellar transport 20)
- ITGB1 (integrin subunit beta 1)
- JPH3 (junctophilin 3)
- JPH4 (junctophilin 4)
- JUN (Jun proto-oncogene, AP-1 transcription factor subunit)
- KIT (KIT proto-oncogene, receptor tyrosine kinase)
- KRAS (KRas proto-oncogene, GTPase)
- LRRN4 (leucine rich repeat neuronal 4)
- MAPK8IP2 (mitogen-activated protein kinase 8 interacting protein 2)
- MECP2 (methyl-CpG binding protein 2)
- NETO1 (neuropilin and tolloid like 1)
- NEUROD2 (neuronal differentiation 2)
- NF1 (neurofibromin 1)
- NLGN3 (neuroligin 3)
- NLGN4X (neuroligin 4 X-linked)
- NLGN4Y (neuroligin 4 Y-linked)
- NPS (neuropeptide S)
- NRAS (NRAS proto-oncogene, GTPase)
- NRXN1 (neurexin 1)
- NRXN2 (neurexin 2)
- NRXN3 (neurexin 3)
- NTRK2 (neurotrophic receptor tyrosine kinase 2)
- PAK5 (p21 (RAC1) activated kinase 5)
- PDE1B (phosphodiesterase 1B)
- PDE8B (phosphodiesterase 8B)
- PPP1R1B (protein phosphatase 1 regulatory inhibitor subunit 1B)
- PPP3CB (protein phosphatase 3 catalytic subunit beta)
- PPT1 (palmitoyl-protein thioesterase 1)
- PRKAR2B (protein kinase cAMP-dependent type II regulatory subunit beta)
- PRKN (parkin RBR E3 ubiquitin protein ligase)
- PTGS2 (prostaglandin-endoperoxide synthase 2)
- PTN (pleiotrophin)
- RELN (reelin)
- RGS14 (regulator of G protein signaling 14)
- RIC8A (RIC8 guanine nucleotide exchange factor A)
- RIN1 (Ras and Rab interactor 1)
- SCT (secretin)
- SHANK1 (SH3 and multiple ankyrin repeat domains 1)
- SHANK2 (SH3 and multiple ankyrin repeat domains 2)
- SHANK3 (SH3 and multiple ankyrin repeat domains 3)
- SLC12A5 (solute carrier family 12 member 5)
- SLC24A2 (solute carrier family 24 member 2)
- SLC6A1 (solute carrier family 6 member 1)
- SORCS3 (sortilin related VPS10 domain containing receptor 3)
- SRF (serum response factor)
- STRA6 (signaling receptor and transporter of retinol STRA6)
- SYNGAP1 (synaptic Ras GTPase activating protein 1)
- TAC1 (tachykinin precursor 1)
- TACR1 (tachykinin receptor 1)
- TACR2 (tachykinin receptor 2)
- TANC1 (tetratricopeptide repeat, ankyrin repeat and coiled-coil containing 1)
- TH (tyrosine hydroxylase)
- TNR (tenascin R)
- UCN (urocortin)
- VDAC1 (voltage dependent anion channel 1)
